Organism: Homo sapiens
Source: Harmonizome
Disease-gene interactions from manually curated literature

## Gerodermia osteodysplastica
Genes: GORAB

## Hemorrhoids
Genes: PON1

## Hyperphosphatemia
Genes: GALNT3, FGF23, PTH, KL, BGLAP, VDR

## Menorrhagia
Excessive uterine bleeding during MENSTRUATION. (Experimental Factor Ontology, EFO_0003945)
Genes: PLG, SERPINC1

## Bowen-Conradi syndrome
OMIM mapping confirmed by DO. [SN]. (Human Disease Ontology, DOID_0050684)
Genes: EMG1

## Dysgammaglobulinemia
A selective immunoglobulin deficiency disease that is caused by a reduction in some types of gamma globulins. (Human Disease Ontology, DOID_11702)
Genes: IGKC

## Weyers acrofacial dysostosis
Acrofacial dysostosis, Weyers type (WAD) is a rare ectodermal dysplasia syndrome with bone abnormalities, characterized by postaxial polydactyly, onychodystrophy, dental anomalies, and a mild short stature associated with normal intelligence. (Orphanet Rare Disease Ontology, Orphanet_952)
Genes: EVC

## Blastomycosis
A primary systemic mycosis that results_in a systemic fungal infection, has_material_basis_in Blastomyces dermatitidis, transmitted_by airborne spores and has_symptom skin lesions, has_symptom lung lesions and has_symptom pleural thickening. (Human Disease Ontology, DOID_12663)
Genes: CYP51A1

## Birt-Hogg-Dube Syndrome
OMIM mapping confirmed by DO. [SN]. (Human Disease Ontology, DOID_0050676)
Genes: FLCN

## Epidermodysplasia Verruciformis
An autosomal recessive disease that results_in skin squamous cell carcinoma located_in skin, associated with a high risk of carcinoma. It is characterized by abnormal susceptibility to human papillomaviruses of the skin and has_symptom lesions on the body. (Human Disease Ontology, DOID_13777)
Genes: TMC6, TMC8

## TRIGONOCEPHALY 1
Genes: FGFR1

## Goldenhar Syndrome
A syndrome that is characterized by incomplete development of the ear, nose, soft palate, lip, and mandible. It is associated with anomalous development of the first branchial arch and second branchial arch. (Human Disease Ontology, DOID_2907)
Genes: SF3B2, GHS

## Reticulocytosis
An elevation in the number of reticulocytes (immature erythrocytes) in the peripheral blood circulation. (Human Phenotype Ontology, HP_0001923)
Genes: SOD2, PARK7

## Pitt-Hopkins syndrome
Pitt-Hopkins syndrome (PHS) is characterized by the association of intellectual deficit, characteristic facial dysmorphism and problems of abnormal and irregular breathing. (Orphanet Rare Disease Ontology, Orphanet_2896)
Genes: TCF4, NRXN1, CNTNAP2

## Pierson syndrome
Genes: LAMB2

## Hemangioma, capillary infantile
Genes: ANTXR1, FLT4, HEMC, KDR

## Macroglossia
Increased length and width of the tongue. (Human Phenotype Ontology, HP_0000158)
Genes: REN, AGT

## Xanthomatosis
A lipid storage disease that is characterized by the desposition of yellowish cholesterol-rich material in tendons or other body parts. (Human Disease Ontology, DOID_3345)
Genes: ABCG5

## Trismus
Limitation in the ability to open the mouth. (Human Phenotype Ontology, HP_0000211)
Genes: BCHE, GRIN2A, FOS, SLC22A2

## Onychomycosis
A fungal infection of the toenails or fingernails that tends to cause the nails to thicken, discolor, disfigure, and split. (Human Phenotype Ontology, HP_0012203)
Genes: CYP3A4, CYP51A1

## Neurofibroma, Plexiform
Genes: AXL

## Bohring syndrome
Genes: ASXL1, CD96

## Aspartylglucosaminuria
OMIM mapping confirmed by DO. [SN]. (Human Disease Ontology, DOID_0050461)
Genes: AGA

## Histidinemia
A histidine metabolism disease that involves a deficiency of the enzyme histidase. (Human Disease Ontology, DOID_0060168)
Genes: HAL

## Gastroparesis
Genes: HMOX1

## Hypoproteinemia
A decreased concentration of protein in the blood. (Human Phenotype Ontology, HP_0003075)
Genes: VEGFA, TNFSF10

## Hypersplenism
Genes: FAS

## Thrombasthenia
Genes: ITGA2B, ITGB3

## Pseudohypoparathyroidism
OMIM mapping confirmed by DO. [SN]. (Human Disease Ontology, DOID_4184)
Genes: GNAS

## Hypernatremia
An abnormally increased sodium concentration in the blood. (Human Phenotype Ontology, HP_0003228)
Genes: POMC, TNF


Collection: CTD Gene-Disease Associations
